Transcription factor: CHAMP1 (chromosome alignment maintaining phosphoprotein 1)
Species: Homo sapiens
Database: ChEA3 tissue library, endocrine glands
Content: genes co-expressed with the factor in samples of this tissue

Co-expressed genes (300):
ANP32A, HSP90AB1, YWHAH, TFDP1, NXPE3, CCT6A, DHFRP1, MTMR6, NECTIN1, ZMYND19, HNRNPD, ACTR2, NUCLEOLIN, PAICS, SUMO3, ATIC, TERF1, PSMD2, WNT10B, GNRHR2P1, ZNF488, SNX18P7, RP11-381E24.1, HJURP, NYX,
SLCO1B1, TAS2R2, GPR45, B4GALNT1, SUZ12, ESPL1, IMPDH1, RHBDL3, MKI67, HNRNPA1, DHX9, ZIC2, ADAMTS3, CCT3, ARMH3, RAN, NCAPD2, BCO1, IRAK1, ZW10, SLC7A5, ARHGAP11A, CCT2, ZWINT, GBX2,
MYPOP, HSP90AA1, MTRNR2L5, COTL1, RP11-298I3.5, HNF1B, DOK1, CTB-60B18.15, RP11-564D11.3, RP13-685P2.7, PLEKHA6, TM4SF19-DYNLT2B, KRT81, NKX2-5, EHD1, HCCS, PAX2, ERLIN1, SLC25A22, NUP188, AC006538.4, GEMIN8P4, PTTG1IP, AC013444.1, SLC17A3,
CTR9, USP14, DARS2, NOLC1, AC007325.3, AC023491.1, ACTL8, SNX10, SMC1A, BNIP3P11, LL0XNC01-240C2.1, PTDSS1, RP11-49I11.3, RPS2P5, MCM6, S1PR5, HGH1, RUMY3, UBL4A, GMPS, MYH16, KPNB1, BTBD16, YDJC, CES1P2,
EIF5A, SLC25A30, MT-CO1, HAUS4, RP11-34P1.2, TCF19, GAS2L1, RP11-989E6.13, NCEH1, WWTR1, RAD54B, LY6K, SKA3, IKBIP, GALNT14, H2AC3P, EIF3H, JPT2, RAD21, HNRNPM, RP11-318K12.1, ANP32B, PKN3, SRSF9, SERTAD4,
EPRS1, RP5-903E17.2, MTHFD1, PCGF6, CKAP4, ROPN1L, HECW1, ENOPH1, SLC7A1, NBN, AC114776.1, CNN2P1, COPB2, MRPL15, MTND2P9, AC005363.9, FCF1P2, HNRNPAB, RHOG, RP11-40F6.1, MARVELD1, AIMP2, PTGES3, OR1F1, PRKXP1,
ANLN, TSPY5P, TAF5L, GOLGA8UP, TIMELESS, TYMS, SMYD2, RP13-1032I1.10, MGAT5B, SMC3, FSCN3, APOBEC3B, PM20D2, CHD1L, RP11-1166P10.1, XRCC6, EIF3B, METAP2, CALM3, MCIDAS, FAM209B, PHF19, CBX1, METTL13, TAF13,
EIF4EBP1, ANP32E, PABPC1, OAS3, POP1, TUBB, MYBL2, BOP1, TM4SF18, CIMIP2C, FIGNL1, AC005943.2, SHISA3, TRPV4, DNAJC11, CEP55, RP13-644M16.1, LBR, CYP2J2, SEPHS1, AP000350.10, RP11-603B24.2, UBE2R2, SHCBP1, TUBA4A,
MSH2, LZIC, PTMAP2, OR2AG2, QARS, IGSF23, REXO4, ELFN2, TACC3, CTC-429P9.4, TUBA1C, RP11-125H8.1, BCL7B, LDHB, GUCA1C, NCAPH, CCT4, RP11-216L13.21, RP13-644M16.5, ATXN10, CSE1L, PLK1, ANKRD52, POGLUT3, RP11-177C12.1,
RP11-49I11.2, JMJD4, PSMD3, RRAGA, WNT5B, CGB8, FEN1, NOXRED1, HSPA8, TMEM267, FBXW11P1, NPM1, MCM4, IPO4, AC005077.14, NDFIP2, RP11-573D15.1, TFAP2A, PROSER1, EEF1A1P19, GMCL1, RP11-356M20.1, WDR5, FOSL1, NTAQ1,
TIMM9, CLIC1, TRBV12-4, WNT7B, GGH, DHFR, YWHAQ, RRAS2, FOXM1, HDGF, BRCC3, NARS1, DUSP5P1, TOR4A, RPL12P25, RPUSD1, RP11-3L10.3, HNRNPA1P22, FASLG, AC125634.1, RP11-58A17.3, LRRC20, RRS1, RSL24D1P6, CSK,
MRFAP1, ENO1, ARMC1, PCNA, PPP6C, PSMC1, STYXL1, GEMIN4, HNRNPA3, MPZL1, SYNCRIP, CTD-2015H6.2, STAMBP, EIF3A, PLSCR5, AC010492.5, RP11-25H11.1, RP11-1166P10.7, LMNB2, AC096649.1, MTDH, VARS1, LY86, SNX29P1, FAM86JP
